# Neuroendocrine Cells (id:459)

Organism: Homo sapiens
Source: Enrichr library HuBMAP ASCT plus B augmented w RNAseq Coexpression
Set type: marker genes of a cell type
Resource: https://hubmapconsortium.github.io/ccf-asct-reporter/

Genes (102):
ST8SIA3 NRXN1 ABCC8 NGB KCNIP1 CTNND2 SCRT1 KCNC1 SST LRRTM1 GDAP1L1 TTBK1 MAPK10 KIF1A UNC5D GRIA2 CPLX2 CTNNA2 CSRNP3 PLPPR5 RIMBP2 STMN2 PTPN5 CHGA CHGB
MAPK4 LHFPL4 NXPH1 SULT4A1 CLVS2 OLFM3 PLPPR1 PCDH8 UBE2QL1 NOL4 ADCYAP1R1 ELAVL4 NCAN ZDHHC22 CALCA PCP4 TAC1 IGSF21 ELAVL3 LY6H GRP SYP TCEAL5 TCEAL2 BTBD17
ASTN1 CBLN1 PHYHIPL GRM8 MAP6 INSM1 HRH3 SYT13 ASXL3 CCDC92B SHISA6 CNTN2 NEFM GRIK3 SYT4 TMEM179 PAK5 CNTFR ASIC2 SLC8A2 ACTL6B SEZ6L SNAP91 RIIAD1 TMEM229A
PTPRT RAB3C CDK5R2 BRINP1 GAP43 CELF3 ADGRA1 DUSP26 FAM163B FBLL1 SNAP25 KCNQ2 OPCML VSTM2A TOX3 TMEM196 CADPS SLC17A6 SCG3 TMEM151B CACNA1B CA10 ASCL1 LINGO1 STMN4
TAGLN3 KCNB2
